GO term: ubiquitin-like modifier activating enzyme activity
Species: Rattus norvegicus
Database: Gene Ontology annotations
Description: Catalysis of the activation of small proteins, such as ubiquitin or ubiquitin-like proteins, through the formation of an ATP-dependent high-energy thiolester bond.
Identifier: GO:0008641
Parent terms: is a ligase activity, forming carbon-sulfur bonds; is a catalytic activity, acting on a protein; is a ATP-dependent activity
Child terms with annotated genes: ubiquitin activating enzyme activity (5); Atg12 activating enzyme activity (1); Atg8 activating enzyme activity (1); FAT10 activating enzyme activity (1); NEDD8 activating enzyme activity (2); ISG15 activating enzyme activity (1); SUMO activating enzyme activity (2); URM1 activating enzyme activity (1); UFM1 activating enzyme activity (1)
Aspect: molecular function
Evidence codes: IEA electronic annotation

Genes annotated directly: enables, IEA (13):
Atg7 LOC134484397 Mocs3 Nae1 Sae1 Uba1 Uba1y Uba2 Uba3 Uba5 Uba6 Uba7 Ube1y1
